Organism: Mus musculus
Source: Mouse Genome Informatics, Mammalian Phenotype annotations of single-gene genotypes

Genes whose perturbation gives this phenotype (41):
- Acot13 (acyl-CoA thioesterase 13): Acot13<tm1Deco>/Acot13<tm1Deco> PMID:22345407
- Adipoq (adiponectin, C1Q and collagen domain containing): Adipoq<tm1Pesch>/Adipoq<tm1Pesch> PMID:16326714
- Agap2 (ArfGAP with GTPase domain, ankyrin repeat and PH domain 2): Agap2<tm1.1Kye>/Agap2<tm1.1Kye> PMID:21720388
- Akt1 (Akt serine/threonine kinase 1): Akt1<tm2.1Mbb>/Akt1<tm2.1Mbb> PMID:22037765
- Ank2 (ankyrin 2, brain): Ank2<tm2.1Bnt>/Ank2<tm2.1Bnt> PMID:26168218; Ank2<tm3.1Bnt>/Ank2<tm3.1Bnt> PMID:26168218
- Bmal1 (basic helix-loop-helix ARNT like 1): Bmal1<tm1.2Shbi>/Bmal1<tm1.2Shbi> PMID:21966465
- Ccl2 (C-C motif chemokine ligand 2): Ccl2<tm1Rol>/Ccl2<tm1Rol> PMID:16691291
- Cd36 (CD36 molecule): Cd36<tm1Mfe>/Cd36<tm1Mfe> PMID:12923231
- Cebpa (CCAAT/enhancer binding protein alpha): Cebpa<tm1Gjd>/Cebpa<tm1Gjd> PMID:7652557
- Cebpb (CCAAT/enhancer binding protein beta): Cebpb<tm1Vpo>/Cebpb<tm1Vpo> PMID:9916132; Cebpb<tm1Vpo>/Cebpb<tm1Vpo> PMID:9727068
- Epm2aip1 (EPM2A interacting protein 1): Epm2aip1<Gt(BA0314)Wtsi>/Epm2aip1<Gt(BA0314)Wtsi> PMID:24142699
- Ffar1 (free fatty acid receptor 1): Ffar1<tm1Heed>/Ffar1<tm1Heed> PMID:16054069
- Fgf21 (fibroblast growth factor 21): Fgf21<tm1.1Djm>/Fgf21<tm1.1Djm> PMID:19541642
- Fgl1 (fibrinogen-like protein 1): Fgl1<tm1Cuko>/Fgl1<tm1Cuko> PMID:23483972
- Foxo1 (forkhead box O1): Foxo1<tm2.1Dac>/Foxo1<tm2.1Dac> PMID:22055502
- Foxo6 (forkhead box O6): Foxo6<tm1(KOMP)Vlcg>/Foxo6<tm1(KOMP)Vlcg> PMID:25944898
- Gatm (glycine amidinotransferase (L-arginine:glycine amidinotransferase)): Gatm<tm1.1Isb>/Gatm<tm1.1Isb> PMID:23026748
- Gys2 (glycogen synthase 2): Gys2<tm1.1Arte>/Gys2<tm1.1Arte> PMID:23990365
- Inppl1 (inositol polyphosphate phosphatase-like 1): Phox2a/Inppl1<tm1Ssch>/Phox2a/Inppl1<tm1Ssch> PMID:11343120
- Klf15 (Kruppel-like transcription factor 15): Klf15<tm1Jain>/Klf15<tm1Jain> PMID:17403374
- Lepr (leptin receptor): Lepr<tm1Jke>/Lepr<tm1Jke> PMID:22326958
- Lpin1 (lipin 1): Lpin1<fld>/Lpin1<fld> PMID:17130489
- Mapk8ip1 (mitogen-activated protein kinase 8 interacting protein 1): Mapk8ip1<tm3.1Rjd>/Mapk8ip1<tm3.1Rjd> PMID:20679483
- Mc2r (melanocortin 2 receptor): Mc2r<tm1Dchi>/Mc2r<tm1Dchi> PMID:17989225
- Mir375 (microRNA 375): Mir375<tm1Stf>/Mir375<tm1Stf> PMID:19289822
- Mstn (myostatin): Mstn<lean>/Mstn<lean> PMID:19208906
- Ncor2 (nuclear receptor co-repressor 2): Ncor2<tm1Rev>/Ncor2<tm1Rev> PMID:19066220
- Ninj2 (ninjurin 2): Ninj2<em1Cqxu>/Ninj2<em1Cqxu> PMID:36504350
- Nln (neurolysin (metallopeptidase M3 family)): Nln<Gt(NPX481)Byg>/Nln<Gt(NPX481)Byg> PMID:24719317
- Nqo1 (NAD(P)H dehydrogenase, quinone 1): Nqo1<tm1Akj>/Nqo1<tm1Akj> PMID:11309386
- Pank1 (pantothenate kinase 1): Pank1<tm1.1Suja>/Pank1<tm1.1Suja> PMID:20559429
- Phox2a (paired-like homeobox 2a): Phox2a/Inppl1<tm1Ssch>/Phox2a/Inppl1<tm1Ssch> PMID:11343120
- Ppargc1a (peroxisome proliferative activated receptor, gamma, coactivator 1 alpha): Ppargc1a<tm1Brsp>/Ppargc1a<tm1Brsp> PMID:15454086
- Rarres2 (retinoic acid receptor responder (tazarotene induced) 2): Rarres2<tm1Yktk>/Rarres2<tm1Yktk> PMID:22355640
- Rraga (Ras-related GTP binding A): Rraga<tm1.1Dmsa>/Rraga<tm1.1Dmsa> PMID:23263183
- Sesn2 (sestrin 2): Sesn2<Gt(RRJ141)Byg>/Sesn2<Gt(RRJ141)Byg> PMID:22958918
- Slc25a13 (solute carrier family 25 (mitochondrial carrier, adenine nucleotide translocator), member 13): Slc25a13<tm1Lct>/Slc25a13<tm1Lct> PMID:14701727; Slc25a13<tm1Lct>/Slc25a13<+> PMID:14701727
- Slc39a14 (solute carrier family 39 (zinc transporter), member 14): Slc39a14<tm1Thir>/Slc39a14<tm1Thir> PMID:21445361
- Steap4 (STEAP family member 4): Steap4<tm1Dgen>/Steap4<tm1Dgen> PMID:17482547
- Tbc1d4 (TBC1 domain family, member 4): Tbc1d4<tm1.2Arte>/Tbc1d4<tm1.2Arte> PMID:23078342
- Txnip (thioredoxin interacting protein): Txnip<tm1.1Road>/Txnip<tm1.1Road> PMID:18322014

Further genes annotated to more specific terms (10):
Agpat1 Atf4 C1qtnf5 Cav1 Clock Cpt1c Crtc2 Csf2 Phkb Pik3cb

Phenotype: abnormal gluconeogenesis
anomaly in the formation of glucose from non-carbohydrates, such as proteins or fat
Identifier: MP:0003383
Parent terms: is a abnormal glucose metabolism
Child terms with annotated genes: impaired gluconeogenesis (7); enhanced gluconeogenesis (4)
